ATPase regulator activity (GO:0060590)
Caenorhabditis elegans, WormEnrichr library Coexpression Predicted GO Molecular Function 2018

Set type: genes predicted for the term from their co-expression with genes already linked to it

Genes (124):
- exc-15 (NADP-dependent oxidoreductase domain-containing protein)
- eppl-1 (Ethanolamine-phosphate phospho-lyase homolog 1)
- mef-2 (MEF2 transcription factor homolog)
- glt-1 (Excitatory amino acid transporter)
- asg-2 (putative ATP synthase subunit g 2, mitochondrial)
- tba-4 (Tubulin alpha chain)
- rpl-23 (Large ribosomal subunit protein uL14)
- vha-11 (V-type proton ATPase subunit C)
- elo-2 (Long chain fatty acid elongase 2)
- dhcr-24 (Delta(24)-sterol reductase;Delta(24)-sterol reductase homolog dhcr-24)
- wars-1 (Tryptophan--tRNA ligase, cytoplasmic)
- cpr-5 (Cathepsin B-like cysteine proteinase 5)
- mxl-3 (Protein mxl-3)
- ZC434.9 (ShKT domain-containing protein)
- rps-3 (Small ribosomal subunit protein uS3)
- got-1.2 (Aspartate aminotransferase, cytoplasmic)
- elo-7 (Elongation of very long chain fatty acids protein)
- Y92H12A.2 (E3 ubiquitin-protein ligase;HECT-type E3 ubiquitin transferase)
- vha-16 (V-type proton ATPase subunit)
- wah-1 (Pyr_redox_2 domain-containing protein)
- rpl-13 (Large ribosomal subunit protein eL13)
- cept-1 (diacylglycerol cholinephosphotransferase)
- eif-3.H (Eukaryotic translation initiation factor 3 subunit H)
- nhx-8 (Sodium/hydrogen exchanger)
- gta-1 (putative 4-aminobutyrate aminotransferase, mitochondrial)
- daf-31 (N-alpha-acetyltransferase daf-31)
- ads-1 (Alkyldihydroxyacetonephosphate synthase)
- sdhd-1 (Putative succinate dehydrogenase)
- rpl-30 (Large ribosomal subunit protein eL30)
- ipgm-1 (2,3-bisphosphoglycerate-independent phosphoglycerate mutase)
- aqp-7 (Aquaporin-9)
- ola-1 (Obg-like ATPase 1)
- pcp-1 (Putative serine protease pcp-1)
- eelo-2 (Peptidase M3A/M3B catalytic domain-containing protein)
- pde-6 (Phosphodiesterase;putative 3',5'-cyclic phosphodiesterase pde-6)
- F56F10.1 (Putative serine protease F56F10.1)
- gldc-1 (Glycine cleavage system P protein)
- rps-14 (Small ribosomal subunit protein uS11)
- kat-1 (Acetyl-CoA acetyltransferase homolog, mitochondrial)
- mppa-1 (Mitochondrial-processing peptidase subunit alpha)
- prel-3 (PRELI/MSF1 domain-containing protein)
- anmt-2 (Nicotinamide N-methyltransferase)
- F09E5.3 (Putative deoxyribose-phosphate aldolase)
- vha-4 (V-type proton ATPase 21 kDa proteolipid subunit c'')
- F25B5.3 (5'-nucleotidase;Putative cytosolic 5'-nucleotidase 3;Transposase)
- ech-7 (putative enoyl-CoA hydratase, mitochondrial)
- aat-6 (Amino acid transporter protein 6)
- nep-2 (Neprilysin-2)
- T10F2.2 (Mitochondrial ornithine transporter 1)
- elo-1 (Long chain fatty acid elongase 1)
- K02F3.2 (putative calcium-binding mitochondrial carrier K02F3.2)
- pgk-1 (putative phosphoglycerate kinase)
- emb-8 (NADPH--cytochrome P450 reductase)
- azin-1 (AntiZyme INhibitor;Antizyme inhibitor 1;BRCA1)
- vha-5 (V-type proton ATPase 116 kDa subunit a 2)
- aldo-1 (Fructose-bisphosphate aldolase 1)
- mct-3 (Major facilitator superfamily (MFS) profile domain-containing protein)
- mup-2 (Troponin T)
- tpi-1 (Triosephosphate isomerase)
- rack-1 (Small ribosomal subunit protein RACK1)
- mdh-2 (Malate dehydrogenase, mitochondrial)
- gly-5 (Polypeptide N-acetylgalactosaminyltransferase 5)
- acl-7 (Phospholipid/glycerol acyltransferase domain-containing protein)
- ivd-1 (Isovaleryl-CoA dehydrogenase, mitochondrial)
- cyn-3 (Peptidyl-prolyl cis-trans isomerase 3)
- haf-4 (ABC-type antigen peptide transporter)
- alh-6 (Aldehyde dehydrogenase domain-containing protein;L-glutamate gamma-semialdehyde dehydrogenase)
- rpl-18 (Large ribosomal subunit protein eL18)
- men-1 (Malic enzyme)
- rps-27A (Ubiquitin-like protein 1)
- bca-2 (Carbonic anhydrase)
- abce-1 (ABC transporter, class E)
- C46G7.1 (Ribonuclease kappa)
- ctsa-3.1 (Serine carboxypeptidase ctsa-3.1)
- cri-3 (Conserved regulator of innate immunity protein 3)
- dnpp-1 (Aspartyl aminopeptidase)
- R07E3.1 (Papain family cysteine protease;Pept_C1 domain-containing protein)
- srf-3 (UDP-galactose/UDP-N-acetylglucosamine transporter srf-3)
- gsy-1 (Glycogen)
- tnt-2 (Troponin T)
- adk-1 (Adenosine kinase)
- elo-3 (Putative fatty acid elongase 3)
- abhd-3.2 (AB hydrolase-1 domain-containing protein;Protein abhd-3.2)
- rps-9 (Small ribosomal subunit protein uS4)
- prdh-1 (Proline dehydrogenase 1, mitochondrial)
- gst-36 (putative glutathione S-transferase gst-36)
- spl-1 (Sphingosine-1-phosphate lyase)
- haao-1 (3-hydroxyanthranilate 3,4-dioxygenase)
- pcp-4 (Prolyl Carboxy Peptidase like)
- zip-3 (Transcription factor zip-3)
- vha-6 (V-type proton ATPase 116 kDa subunit a 3)
- ltah-1.2 (Peptidase M1 leukotriene A4 hydrolase/aminopeptidase C-terminal domain-containing protein)
- etfa-1 (putative electron transfer flavoprotein subunit alpha, mitochondrial)
- vha-9 (putative V-type proton ATPase subunit F)
- mev-1 (Succinate dehydrogenase cytochrome b560 subunit, mitochondrial)
- sec-23 (Protein transport protein SEC23)
- timm-23 (Mitochondrial import inner membrane translocase subunit TIM23)
- Y32F6A.4 (Amino acid transporter transmembrane domain-containing protein)
- csq-1 (Calsequestrin)
- zyx-1 (Zyxin)
- pept-1 (Peptide transporter family 1)
- rpl-35 (Large ribosomal subunit protein uL29)
- ubq-2 (Ubiquitin)
- rps-5 (Small ribosomal subunit protein uS7)
- oatr-1 (putative ornithine aminotransferase, mitochondrial)
- rpl-13A (Large ribosomal subunit protein uL13)
- rfgp-2 (ARF GTPase activating Protein)
- cyn-1 (Peptidyl-prolyl cis-trans isomerase 1)
- C18B2.5 (G domain-containing protein)
- cah-4 (Alpha-carbonic anhydrase domain-containing protein)
- haf-9 (ABC-type antigen peptide transporter)
- hsp-6 (Heat shock protein hsp-6)
- cyc-2.1 (Cytochrome c 2.1)
- ndus-8 (putative NADH dehydrogenase)
- nuo-5 (NADH-ubiquinone oxidoreductase 75 kDa subunit, mitochondrial)
- ech-5 (Enoyl-CoA hydratase, mitochondrial)
- pph-5 (Serine/threonine specific protein phosphatases domain-containing protein;Serine/threonine-protein phosphatase 5)
- mdh-1 (Malate dehydrogenase, cytoplasmic)
- lev-11 (Levamisole resistant protein 11;Tropomyosin;Tropomyosin isoforms a/b/d/f;Tropomyosin isoforms c/e)
- smd-1 (S-adenosylmethionine decarboxylase beta chain)
- fkb-6 (peptidylprolyl isomerase)
- pas-7 (Proteasome subunit alpha type-3)
- gcst-1 (Aminomethyltransferase)
- bcat-1 (Branched-chain-amino-acid aminotransferase, cytosolic)
